Organism: Homo sapiens
Source: ChEA3, Enrichr query co-occurrence library
Content: the 300 genes that most often appear with the factor in gene lists submitted for enrichment analysis

Co-occurring genes (298):
EGR1, ZNF419, HOOK2, HHAT, LRIG1, ZNF83, ZNF529, MYC, ATF3, PDPK1, COLEC11, LCOR, ZNF331, ZNF548, GDF15, NCOA3, PIGU, ZNF606, ZNF551, ZNF350, ZNF264, PPP1R15A, ZNF160, OGT, ZNF329,
ITM2C, ZNF345, VSIG2, FEM1C, KLHL24, AURKB, ZNF302, CHD6, DDIT3, HBP1, ZNF274, ZNF772, BHLHE40, DPYSL2, POLR1G, ZNF234, ZNF549, CTDSP2, FGFR1, ZNF211, POLR1B, HOOK1, PXDN, ZNF260, ABCB1,
BIRC3, SGK1, DDR2, TXNIP, SERPINB8, DDIT4, SMIM29, ZNF776, ZNF320, ZKSCAN8, ZNF615, ZNF91, BCL2L11, ZNF134, RGS2, ZNF566, MDM4, MELTF, ZFP82, ZNF773, CCNG2, SOX4, VEGFA, ZNF84, ASNS,
NR1D2, SRCAP, DUSP12, NEURL1, ZNF416, GADD45B, IGF1R, SMG1, DLEC1, TNFAIP3, ARRDC3, ZNF493, SLC7A11, DMTF1, ATP8B2, ZFP14, GNPDA1, KLF6, PMAIP1, ZNF701, ZNF528, CREBRF, JMJD1C, CXCL8, ZNF587,
ARID5B, OSER1, ZNF571, ZNF266, CXCR4, ZBTB40, IRF2BP2, ZNF585B, ZNF28, CREB5, FOS, NEAT1, ZNF304, ZNF256, ZNF43, ZNF844, JUNB, SLFN5, TCF7L2, ZNF268, ZNF417, ZNF614, ST3GAL1, ZNF480, ZNF136,
ZNF841, JUN, PCDHB16, ZNF585A, ZNF577, ZNF568, PMEPA1, SESN2, JMY, BCL6, ZKSCAN1, PLPPR3, CLK4, ZNF543, ZNF248, ZNF573, ZNF567, ETS1, TRIB2, CYP1B1, ABLIM1, IFIT1, ZNF432, CPA4, ZNF227,
ZC3H6, KLF4, MLF2, PKN1, ZNF426, THBS1, GADD45A, DNAJB9, ZNF875, RGS16, MXD1, ZSCAN18, ADM, ZNF420, ZNF845, PNISR, ZNF224, ZNF616, HECA, SINHCAF, RORA, ZFP62, ERN1, DUSP5, PTGS2,
CHD2, GPT2, SLC7A5, NELL2, MAFF, KMT2A, ZNF254, ZNF780B, ZNF439, MCM2, ZNF292, ZNF226, ZNF814, ZNF461, ZNF570, ZFP36L2, TP53INP1, ZNF181, ZNF154, FAM117B, CHAC1, TRAF3, VGLL4, SLC1A5, ATM,
IL7R, ZNF284, ZNF600, ZNF527, KLF12, GLS2, CEBPB, GBP2, BCAT1, ZNF283, ZNF470, KDM5B, ZFP30, NR3C2, ZFP90, BRWD1, MXI1, ZNF253, ZBTB21, MRTFA, SLC2A3, BMAL1, TOB1, RHOB, WDR74,
ZNF418, GLCCI1, TSC22D3, POPDC1, ARID4A, ITPR3, ZNF45, ZNF14, ZNF667, SLC2A1, SRSF6, PLPP6, PNRC1, PCDHGA5, EEF2, IFIT2, STK17A, ZNF594, ZNF808, BTG2, MGAM, EFNB2, FAM117A, SLC38A2, ZNF441,
ZNF324, PRNP, FOSL2, SESN3, C1D, MKNK2, BTG1, STC2, SAMD4A, ZNF468, ZNF530, ZNF611, ZNF813, SGK3, SOAT1, USP53, BACH2, INSIG1, ARRDC4, SLC38A1, NFKBIZ, TGIF1, TM7SF2, KHDC4, ZNF675,
ZNF512, ZNF431, ZNF544, ATOSA, CDKN1A, CIRBP, SERPINE2, FOXP1, IRS2, HMOX1, TPM1, NT5E, RPS6KA3, IFRD1, ATXN1, LRATD2, C3, HBEGF, ZNF121, TSPYL2, TRAF5, GPATCH4, KDM3A

Transcription factor: ZNF550 (zinc finger protein 550)
